Organism: Gallus gallus
Source: Gene Ontology annotations
Aspect: biological process
Evidence codes: IBA biological aspect of ancestor

Genes annotated directly (2):
- CD1F (CD1F molecule): involved in, IBA
- CD1G (CD1G molecule): involved in, IBA

GO term: antigen processing and presentation, endogenous lipid antigen via MHC class Ib
The process in which an antigen-presenting cell expresses lipid antigen of endogenous origin in association with an MHC class Ib protein complex on its cell surface. Class Ib here refers to non-classical class I molecules, such as those of the CD1 family.
Identifier: GO:0048006
Synonyms: antigen presentation, endogenous lipid antigen; endogenous lipid antigen processing and presentation via MHC class Ib
Parent terms: is a antigen processing and presentation of endogenous antigen; is a antigen processing and presentation of lipid antigen via MHC class Ib
